PARP10
Homo sapiens, Harmonizome dataset Pathway Commons Protein-Protein Interactions

poly (ADP-ribose) polymerase family, member 10. Poly(ADP-ribose) polymerases (PARPs), such as PARP10, regulate gene transcription by altering chromatin organization by adding ADP-ribose to histones. PARPs can also function as transcriptional cofactors (Yu et al., 2005 [PubMed 15674325]).[supplied by OMIM, Mar 2008] (NCBI Entrez Gene Database, 84875)

Link: http://www.ncbi.nlm.nih.gov/gene/84875
Set type: interacting protein
Association: protein-protein associations from low-throughput or high-throughput protein-protein interaction data
Measurement: association by data aggregation

Genes (14):
- CASP6 (caspase 6)
- CASP8 (caspase 8)
- CDK2 (cyclin dependent kinase 2)
- H2AC20 (H2A clustered histone 20)
- H2BC21 (H2B clustered histone 21)
- H3-3A (H3.3 histone A)
- H3C2 (H3 clustered histone 2)
- H4C6 (H4 clustered histone 6)
- IKBKG (inhibitor of nuclear factor kappa B kinase regulatory subunit gamma)
- MYC (MYC proto-oncogene, bHLH transcription factor)
- OARD1 (O-acyl-ADP-ribose deacylase 1)
- PCNA (proliferating cell nuclear antigen)
- SQSTM1 (sequestosome 1)
- UBC (ubiquitin C)
